subsynaptic reticulum
Drosophila melanogaster, FlyBase phenotype annotations (phenotypic class, or the anatomical structure affected)

Genes whose perturbation gives this phenotype (15):
- Pak (p21-activated kinase): Pak<11> (third instar larval stage) PMID:19244343
- dlg1 (discs large 1): dlg1<14> (third instar larval stage) PMID:19244343; dlg1<7> PMID:17224403
- Megf8 (Multiple EGF like domains 8): Megf8<HSC> (larval stage) PMID:35944997
- Syx18 (Syntaxin 18): Syx18<ex6> PMID:17267557
- Prosap (prosap): Prosap<D101> (third instar larval stage) PMID:27225771
- FoxP (Forkhead box P): FoxP<del> (third instar larval stage) PMID:30753188
- mir-8 (mir-8 stem loop): mir-8<Δ> (third instar larval stage) PMID:24718988
- Nlg1 (Neuroligin 1): Nlg1<Δ46> (third instar larval stage) PMID:27838296
- tnc (tenectin): tnc<EY03355> (larval stage) PMID:29901439
- Dyb (Dystrobrevin): Dyb<11> (larval stage) PMID:30904609
- Nrx-1 (Neurexin 1): Nrx-1<273> (third instar larval stage) PMID:27838296; Nrx-1<273> PMID:23136438
- Act57B (Actin 57B): Act57B<E84K> PMID:25066865
- Usp5 (Ubiquitin specific protease 5): Usp5<19-2> (third instar larval stage) PMID:28489002
- unc-104 (uncoordinated-104): unc-104<bris> (third instar larval stage) PMID:28344334
- Nlg2 (Neuroligin 2): Nlg2<CL2> PMID:23136438; Nlg2<KO70> PMID:21228178
